microRNA set: BCL2L1
Species: Homo sapiens
Database: miEAA, miRTarBase mature

microRNAs (152):
hsa-miR-4764-5p, hsa-miR-4763-3p, hsa-miR-4722-3p, hsa-miR-4756-5p, hsa-miR-6758-5p, hsa-miR-3165, hsa-miR-198, hsa-miR-6780a-5p, hsa-miR-3619-3p, hsa-miR-6858-3p, hsa-miR-218-5p, hsa-miR-3671, hsa-miR-616-5p, hsa-miR-371a-5p, hsa-miR-6770-3p, hsa-miR-6081, hsa-miR-1913, hsa-miR-6755-5p, hsa-miR-30b-3p, hsa-miR-4651, hsa-miR-608, hsa-miR-8071, hsa-miR-122-5p, hsa-miR-149-3p, hsa-miR-1207-5p,
hsa-miR-1915-5p, hsa-miR-4505, hsa-miR-184, hsa-miR-361-3p, hsa-miR-6778-5p, hsa-miR-6842-5p, hsa-miR-484, hsa-miR-298, hsa-miR-7854-3p, hsa-miR-6756-5p, hsa-miR-4689, hsa-miR-1289, hsa-miR-324-3p, hsa-miR-4739, hsa-miR-6732-5p, hsa-miR-4467, hsa-miR-6879-5p, hsa-miR-6752-5p, hsa-miR-922, hsa-miR-6883-5p, hsa-miR-1909-3p, hsa-miR-6129, hsa-miR-5684, hsa-miR-6779-5p, hsa-miR-6753-5p,
hsa-miR-5197-3p, hsa-miR-4710, hsa-let-7a-2-3p, hsa-miR-4292, hsa-miR-4313, hsa-miR-4728-5p, hsa-miR-6785-5p, hsa-miR-6127, hsa-miR-326, hsa-miR-1287-3p, hsa-miR-6837-5p, hsa-miR-6841-3p, hsa-miR-6842-3p, hsa-miR-4650-5p, hsa-miR-4711-5p, hsa-miR-3689a-3p, hsa-miR-6745, hsa-miR-4776-5p, hsa-miR-3690, hsa-miR-1233-5p, hsa-miR-7110-5p, hsa-miR-520a-5p, hsa-miR-4257, hsa-miR-6766-5p, hsa-miR-6735-5p,
hsa-miR-4784, hsa-miR-3688-5p, hsa-miR-1976, hsa-miR-7843-5p, hsa-miR-6858-5p, hsa-miR-4804-5p, hsa-miR-6825-5p, hsa-miR-133a-3p, hsa-miR-7106-5p, hsa-miR-502-5p, hsa-miR-373-5p, hsa-miR-575, hsa-miR-3179, hsa-miR-1249-5p, hsa-miR-6856-5p, hsa-miR-4632-5p, hsa-miR-5586-3p, hsa-miR-6722-3p, hsa-miR-6770-5p, hsa-miR-3689c, hsa-miR-1321, hsa-miR-372-5p, hsa-miR-3605-5p, hsa-miR-4474-5p, hsa-let-7g-3p,
hsa-miR-525-5p, hsa-miR-1972, hsa-miR-3120-3p, hsa-miR-6747-3p, hsa-miR-30a-5p, hsa-miR-4709-3p, hsa-miR-6880-5p, hsa-miR-197-5p, hsa-miR-587, hsa-miR-4436b-3p, hsa-miR-449b-3p, hsa-miR-371b-5p, hsa-miR-133b, hsa-miR-5787, hsa-miR-3132, hsa-miR-34a-5p, hsa-miR-3689b-3p, hsa-miR-6799-5p, hsa-miR-4430, hsa-miR-4308, hsa-miR-6838-3p, hsa-miR-3154, hsa-miR-4691-3p, hsa-let-7c-5p, hsa-miR-6797-5p,
hsa-miR-6721-5p, hsa-miR-6727-3p, hsa-miR-4676-5p, hsa-miR-6894-5p, hsa-miR-4510, hsa-miR-1265, hsa-miR-491-5p, hsa-miR-1273h-5p, hsa-miR-6791-5p, hsa-miR-3940-3p, hsa-miR-4779, hsa-miR-6873-5p, hsa-miR-4468, hsa-miR-3150b-3p, hsa-miR-3652, hsa-miR-4685-5p, hsa-miR-6130, hsa-miR-4451, hsa-miR-4749-3p, hsa-miR-6133, hsa-miR-363-5p, hsa-miR-3919, hsa-miR-7152-3p, hsa-let-7g-5p, hsa-miR-23b-3p,
hsa-miR-1251-5p, hsa-miR-455-3p
